# HIST1H2BO

Organism: Homo sapiens
Source: Harmonizome dataset NURSA Protein-Protein Interactions
Set type: interacting protein
Association: protein-protein associations by co-occurrence of proteins in complexes recovered using IP-MS
Measurement: protein complex by immuno-precipitation followed by mass spectrometry

histone cluster 1, H2bo. Histones are basic nuclear proteins that are responsible for the nucleosome structure of the chromosomal fiber in eukaryotes. Two molecules of each of the four core histones (H2A, H2B, H3, and H4) form an octamer, around which approximately 146 bp of DNA is wrapped in repeating units, called nucleosomes. The linker histone, H1, interacts with linker DNA between nucleosomes and functions in the compaction of chromatin into higher order structures. This gene is intronless and encodes a member of the histone H2B family. Transcripts from this gene lack polyA tails but instead contain a palindromic termination element. This gene is found in the small histone gene cluster on chromosome 6p22-p21.3. [provided by RefSeq, Jul 2008] (NCBI Entrez Gene Database, 8348)

Genes (3):
TUBA3C, TPR, PRICKLE4

Link: http://www.ncbi.nlm.nih.gov/gene/8348
